Organism: Mus musculus
Source: miEAA, miRTarBase mature

microRNAs (4):
- mmu-miR-146a-3p
- mmu-miR-146a-5p
- mmu-miR-19b-3p
- mmu-miR-340-5p

microRNA set: Tgif1
